# Steroid resistant nephrotic syndrome of childhood

Organism: Homo sapiens
Source: Enrichr library DisGeNET
Set type: genes associated with a disease
Resource: https://www.disgenet.org

Genes (24):
NPHS2 TRPC6 COL4A3 XPO5 COQ9 TBC1D9 ABCB1 COQ8B PLCE1 NUP93 MYO1E CRB2 ACE NPHS1 WT1 ACTN4 NUP107 WDR73 COQ7 FAT1 SMARCAL1 COQ6 NEIL1 NUP205
